Organism: Homo sapiens
Source: ChEA3 tissue library, upper GI
Content: genes co-expressed with the factor in samples of this tissue

Co-expressed genes (300):
ADGRA2, FFAR1, OR8B1P, ADAMTSL1, SMIM45, RP11-446P9.1, HMGB1P24, NOP56P3, PLIN1, ANKRD31, TMEM63A, PARP4P2, RPL12P1, HNRNPA3P9, BBS12, NANOGNBP3, RPL12P2, PPP1R12C, UBN2, RP11-566K19.8, DCHS1, PKN1, MEIS3P2, PLEKHH1, PHF1,
UGT2A3, MS4A15, TBK1, CWC25, PTPN4, NHS, MN1, TAFAZZIN, HSD17B14, CYB5R1, DDX17, HMGCS2, LDB1, TIMP3, LRP1, LYZ, RP11-844P9.2, MARF1, ATP4A, RP11-3K24.1, HTR1B, TEK, RTL5, HSPG2, ZNF574,
HMX3, KYAT1, HMGCLL1, TRAK2, FKBP10, PTGFRN, SCARA5, CXXC1P1, TNS2, EEF1GP1, PNPLA6, GOLM1, ADAMTS18, POGZ, SEMA4C, HSD17B7, LTBP4, CTDSP2, RP3-354N19.3, ATP4B, KANK2, FLNC, TSC2, AC234582.2, SLC4A4,
DDX41, CALD1, AC234582.1, MTND4P12, VSIG1, AOC3, SERPINA4, PCDHGA12, PGM5, EHBP1L1, PTPRS, CBLIF, RAB39A, NID1, PBXIP1, ATP2B4, RPS7P4, PPP1R12B, NIPA1, MTND4P20, CPXM2, APH1B, ZHX3, PKD1, ARHGEF17,
LAMB2, PCDHGC5, UGT2B15, ANXA6, LRIG1, MYH11, TLN1, CBX7, RP11-57C13.5, ERCC6L2, TAGLN, NYNRIN, LTBP1, IL33, COL4A2, SLC1A7, TP53I11, ZNF521, LMTK1, PCDHA8, IRAG1, AMOT, TNS1, LRRC31, ZBTB34,
SMYD1, MFSD6L, ELAPOR1, ATP5MC2P1, GATM, NRROS, FARS2, RPL7AP71, TMEM109, HRCT1, IARS2P1, SPECC1L, TAS2R6P, NEO1, ANTXR2, DOCK11, TPM2, PIP5K1C, ZNF805, CNN1, WDFY3, LOXL3, RUBCN, PTPN21, PROM1,
ACTG2, BCL2L13, ADD1, GRAMD1C, CHSY1, STS, AOX1, NXPH3, TMEM201, AC068533.7, MSRB3, DCAF17, FBXL14, PNRC2P1, CARNS1, CTSE, TMA7, LAMA2, CSRP1, LAMC1, FBXL4, MAOA, ARHGEF11, SACK1E, LINC03042,
AP4B1, CACNA1H, RP11-271K11.5, KLF9, SKI, JPH2, SORBS1, SFRP5, TGFBR2, MUC6, LONRF1, RP11-21G15.1, SELENOP, FMNL3, TEAD2, DAPK1, RP11-320L11.2, PANK3, PARVA, MAP3K15, MTURN, SLC60A1, KAT2A, BRAF, MAMDC2,
UNC5CL, BOC, CPQ, SPEG, AC069257.6, IGHV3-13, OR6L2P, DNAJC13, PRRC2A, HECTD4, COL12A1, NID2, ITGA1, ARRDC4, FOXP4, CCKAR, HDAC7, ITPR1, SYNPO2, CHGA, QARS, F2R, DNAJC19P9, CERS2, NKD1,
PDGFRB, OPN1SW, POPDC2, CTD-2005D20.1, ZBTB16, FBXO30, RP5-972B16.2, PRR15L, USP54, BDH2P1, PIP4K2B, SIDT2, RP5-1119A7.11, YME1L1P1, LENG8, RPS6KA2, GSN, DYNLL1P3, AP000654.5, MYO15B, RP11-446H18.1, RP11-261C10.8, RASL12, OFD1P6Y, CLIC4,
AEBP1, LIFR, TXNIP, PTGIS, ITGA7, ABL1, SIK2, FASTKD1, ASIP, BX842568.2, VPS16, NBAS, IGSF9B, TNXB, TRIM50, XYLT2, A2M, FKBP4P6, RP11-1217F2.9, CTAGE9, MCAM, MYRF, RP11-972K6.1, DAAM2, ITGA5,
PLIN4, IL6ST, EPAS1, C9orf152, WDR6, SUCO, TMEM252, PPP1R8P1, EIF4EBP2, GRK5, LPP, KL, CLDN18, RANP4, ADCY6, SRRM2, UBE2CP1, CBFA2T2, SPTAN1, CMTR1, TRIM2, UNC45A, CHIAP2, PIK3R1, ENAH

Transcription factor: THRA (thyroid hormone receptor alpha)
